Organism: Homo sapiens
Source: Probes & Drugs

Targets (13):
- ADRA2A (adrenoceptor alpha 2A): biochemical pActivity 5.74
- ADRA2B (adrenoceptor alpha 2B): biochemical pActivity 5.66
- ADRA2C (adrenoceptor alpha 2C): biochemical pActivity 6.11
- DRD3 (dopamine receptor D3): biochemical pActivity 5.82
- HRH1 (histamine receptor H1): biochemical pActivity 7.32
- HTR1A (5-hydroxytryptamine receptor 1A): biochemical pActivity 6.43
- HTR1B (5-hydroxytryptamine receptor 1B): biochemical pActivity 6.15
- HTR1D (5-hydroxytryptamine receptor 1D): biochemical pActivity 7.54
- HTR2A (5-hydroxytryptamine receptor 2A): biochemical pActivity 6.13
- HTR2B (5-hydroxytryptamine receptor 2B): biochemical pActivity 7.24
- HTR6 (5-hydroxytryptamine receptor 6): biochemical pActivity 6.56
- HTR7 (5-hydroxytryptamine receptor 7): biochemical pActivity 6.68
- SLC6A2 (solute carrier family 6 member 2): biochemical pActivity 5.87

Compound: PD085842
